hermaphrodite sterile WBPhenotype:0000694
Caenorhabditis elegans, WormEnrichr library Phenotypes WormBase 2018

Set type: genes associated with a phenotype

Genes (14):
- aap-1 (SH2 domain-containing protein)
- fer-7
- fzr-1 (Fizzy-related protein homolog)
- ist-1 (IRS-type PTB domain-containing protein)
- spe-29 (uncharacterized protein)
- sqv-1 (UDP-glucuronate decarboxylase)
- sqv-2 (Beta-1,3-galactosyltransferase sqv-2)
- sqv-3 (Xylosylprotein 4-beta-galactosyltransferase)
- sqv-4 (UDP-glucose 6-dehydrogenase)
- sqv-5 (Chondroitin sulfate synthase sqv-5;Hexosyltransferase)
- sqv-6 (Xylosyltransferase sqv-6;protein xylosyltransferase)
- sqv-7 (UDP-sugar transporter sqv-7)
- sqv-8 (Galactosylgalactosylxylosylprotein 3-beta-glucuronosyltransferase sqv-8)
- tat-1 (Phospholipid-transporting ATPase tat-1)
